# FOXR1 (forkhead box R1)

Organism: Homo sapiens
Source: ChEA3, ARCHS4 co-expression library
Content: the 300 genes whose expression follows the factor's most closely across public RNA-seq samples

Co-expressed genes (300):
KHDC1L DPRX KHDC1P1 PRAMEF18 DUXA PRAMEF4 PRAMEF19 ZSCAN5B PRAMEF5 PRAMEF22 MBD3L2 ZNF735 PRAMEF15 LEUTX PRAMEF11 C1DP4 TPRX2 PRAMEF25 C1DP2 TPRX1 DUXB PRAMEF6 DPPA3 HNRNPCL3 ARGFX
PRAMEF9 MBD3L5 IL17B DPPA3P2 PRAMEF20 SSU72L5 ZSCAN4 ZNF280A PDCL3 PRAMEF17 BECN2 PRAMEF26 KHDC3L DPPA5 UBTFL5 ZNF723 TRIM75 SOX15 KLF17 UBTFL3 BRDT SSU72L3 TRIM60 FIGLA ALPG
ZIM3 PRAMEF27 ZNF679 MBD3L4 ZP4 SSU72L4 DNAJC15 PRR23B SSU72L6 SSU72L2 CCNE1 GDF9 TRIM61 ACTL8 SSU72L1 FAM151A OOEP HNRNPCL4 GIP ZP2 PRELID3BP4 IGHEP1 ZNF296 BIK HDGFL1
HNRNPCL1 SSX4 SSX4B CFAP58 NAA11 NANOGNB UBTFL2 PKD1L3 NLRP13 DNMT3L ELOBP2 UBTFL1 AURKC PRSS41 PABPN1L OOSP2 ATP1B3P1 PRAMEF33 HNRNPCL2 MAJIN OR8G5 SNAI1P1 IZUMO1R FXYD4 OXT
EIF4A3P1 TUBBP5 TUBB7P MPC1L IGHVII-44-2 PRSS58 GATA6 MBD3L3 LYPD4 PADI6 DPPA2 FMR1NB ZP3 ARL4D ZNF728 NLRP4 ABCC6P1 TMEM92 ALG1L15P ZNF705D NLRP9 ATP5PBP7 FRAT2 C1DP3 CCNA1
PRAMEF35P PRAMEF30P KPNA7 ZAR1L TRIM64FP MKRN6P NLRP2 GINS3 PRAMEF10 ACCSL TRIAP1P1 HSF2BP TUBB8B SNAPC2 ZNF534 SPDYC SERTAD3 TUBB8P7 KLRG2 SIAH1 SLC6A5 CCNB1 HNRNPA1P8 SLC35E4 PRAMEF14
RPP25 H1-8 TUBB8P4 H1-1 MKRN4P FTHL17 GPATCH3 YRDC TUBB8P6 TRIM64DP RFPL4A RFPL4AL1 SPMIP9 MFSD2A MRPL12 TAFA3 PCP4L1 HYLS1 TRIM51BP TCF24 YPEL2 TCL1A SPATA2 UBE2C DEFB122
CTSLP1 RPS17P11 EBLN1 TEAD4 KDM4E MYBL2 SSX2 NLRP11 KHDC1 COX7B2 TLE6 MSRA PRR13 CENPA HIPK4 TRIM77 ZNF705G FAM162B ZNF733P ZNF840P H1-7 WEE2 DNMT1 BCL2L10 PRAMEF2
TIMM8A PAGE2B FOXO1B FKBP6 TPRXL VCY VCY1B C1QBP TRIM77BP A4GALT MEIKIN RTP3 MFAP1 OR5A1 RPL10L PRAMEF12 TUBB8P11 ZAR1 TAS1R1 RPS13 PARL TUBB8P9 BOD1 ZNF479 TFB2M
OR8G3 HPDL NRBF2 HHLA2 RFPL2 NLRP5 HAVCR1 SSX6P RBMY1J RIIAD1 ZNF676 BMP15 NCAPD2P1 ATP6V1B1 TRPC7 RAD51 ZNF734P TOR1B RBPMS2 NUFIP1 SRM SLC38A8 PRAMEF36P ZNF581 ADAD1
MT-ND1 TEX19 TUBB8P10 AURKA AMD1 DMRTB1 MOS RPS5 FKBPL FOXI3 VCX TUBB8 REC114 TUBB8P8 SH2D4A VCX3A PRR23A ATAD3B GEMIN5 SOAT2 ATG3 TRIM51FP CLPP RHEBL1 COX4I2
DDX43 PRAMEF8 SVOPL CDK7 CDC25A RFPL1 PCNA PTTG1 SSX2B FAM220A RBP7 PRAMEF28P TRIML1 SERTAD1 ZC2HC1B ZNF511-PRAP1 PNLDC1 NLRP7 HYAL6P WDR5 RBM46 BZW1P2 USP7 CUL2 POLR2F
